Relations of Homo sapiens STK4 in curated interaction databases, through Pathway Commons

STK4 interacts with ABL1 (BioGRID) [PMID 21715626]; ABT1 (BioGRID) [PMID 33961781]; ACACA (IntAct) [PMID 23386615]; ACTBL2 (IntAct) [PMID 23386615]; ACTR3B (BioGRID) [PMID 35271311]; ADCYAP1 (IntAct/BioGRID) [PMID 26186194, 28514442, 33961781]; AFG2B (IntAct) [PMID 23386615]; AGRN (BioGRID) [PMID 29872149]; AKAP12 (IntAct/BioGRID) [PMID 27173435]; AKAP9 (BioGRID) [PMID 35271311]; AKT1 (IntAct/BioGRID) [PMID 17932490]; ALB (IntAct) [PMID 23386615]; AMOT (BioGRID) [PMID 30266805]; ANKFY1 (BioGRID) [PMID 36736316]; ANXA1 (IntAct/BioGRID) [PMID 23386615, 24366813]; ANXA2P2 (IntAct) [PMID 23386615]; ARF1 (IntAct) [PMID 23386615]; ARF4 (IntAct) [PMID 23386615]; ARHGAP1 (IntAct) [PMID 23386615]; ARHGAP18 (IntAct) [PMID 23386615]; ATG16L1 (BioGRID) [PMID 30196744]; ATP5PD (BioGRID) [PMID 35271311]; AURKB (IntAct/BioGRID) [PMID 24255178]; AZGP1 (IntAct) [PMID 23386615]; BTRC (IntAct/BioGRID) [PMID 25900982, 28514442, 33961781].
STK4 interacts with CALML5 (IntAct) [PMID 23386615]; CAND1 (IntAct) [PMID 23386615]; CAPN10 (BioGRID) [PMID 33961781]; CASP3 (IntAct/BioGRID/HPRD) [PMID 11278283, 25241761]; CCDC174 (BioGRID) [PMID 33961781]; CCNF (BioGRID) [PMID 36114006]; CCT3 (IntAct) [PMID 23386615]; CCT7 (IntAct) [PMID 23386615]; CCT8 (IntAct) [PMID 23386615]; CDC37 (IntAct/BioGRID) [PMID 24366813]; CDK3 (IntAct/BioGRID) [PMID 23455922]; CEP43 (IntAct/BioGRID) [PMID 26638075]; CFAP184 (BioGRID) [PMID 33961781]; CFTR (IntAct) [PMID 36012204]; CKAP5 (IntAct) [PMID 23386615]; CLEC11A (BioGRID) [PMID 33961781]; CLEC16A (BioGRID) [PMID 36538041]; CLTC (IntAct) [PMID 23386615]; CNKSR1 (BioGRID/HPRD) [PMID 15075335]; COA1 (IntAct) [PMID 23386615]; COPA (IntAct) [PMID 23386615]; COPB1 (IntAct) [PMID 23386615]; COPG1 (IntAct) [PMID 23386615]; CRYBB3 (BioGRID) [PMID 33961781]; CSE1L (IntAct) [PMID 23386615].
STK4 interacts with CSN1S1 (HPRD) [PMID 7665586]; CSRP2 (IntAct) [PMID 23386615]; CTNNB1 (IntAct) [PMID 23386615]; CTTNBP2NL (BioGRID) [PMID 24255178]; CUL5 (IntAct/BioGRID) [PMID 21145461]; CUL7 (BioGRID) [PMID 29632206, 32252802]; CYFIP1 (BioGRID) [PMID 35831314]; DAXX (BioGRID) [PMID 21572393]; DDIT4L (IntAct/BioGRID) [PMID 32296183]; DDX3X (IntAct) [PMID 23386615]; DDX5 (IntAct) [PMID 23386615]; DMXL1 (BioGRID) [PMID 35271311]; DNAJA1 (IntAct) [PMID 23386615]; DRG1 (IntAct) [PMID 23386615]; DUSP9 (IntAct) [PMID 23386615]; DYRK2 (IntAct/BioGRID) [PMID 27173435]; EEF1A2 (IntAct) [PMID 23386615]; EGLN3 (IntAct/BioGRID) [PMID 26972000]; EIF3B (IntAct) [PMID 23386615]; EIF3CL (IntAct) [PMID 23386615]; ELAVL1 (BioGRID) [PMID 19322201]; EMB (BioGRID) [PMID 33961781]; EPPK1 (IntAct) [PMID 23386615]; ERC1 (IntAct/BioGRID) [PMID 23455922]; FBXW11 (BioGRID) [PMID 25332235, 25515538, 25900982, 33961781].
STK4 interacts with FEN1 (IntAct) [PMID 23386615]; FGFR1OP2 (IntAct/BioGRID) [PMID 24255178, 35271311]; FLG (IntAct) [PMID 23386615]; FOXO1 (IntAct/DIP) [PMID 18786403]; FOXO3 (BioGRID) [PMID 21715626]; FYN (IntAct) [PMID 31413325]; GABARAP (IntAct/BioGRID) [PMID 20562859, 31857374]; GABARAPL1 (IntAct) [PMID 20562859]; GABARAPL2 (IntAct) [PMID 20562859]; GAPDH (IntAct) [PMID 23386615]; GGCT (IntAct) [PMID 23386615]; GTF2I (IntAct) [PMID 23386615]; H1-2 (IntAct) [PMID 23386615]; H2AX (BioGRID) [PMID 20921231]; H2BC21 (BioGRID) [PMID 12757711, 21572393]; HAL (IntAct) [PMID 23386615]; HDAC6 (BioGRID) [PMID 26657153]; HDLBP (IntAct) [PMID 23386615]; HSP90AA1 (IntAct) [PMID 23386615]; HSPA1A (IntAct) [PMID 23386615]; HSPA1B (IntAct) [PMID 23386615]; HSPA1L (IntAct) [PMID 23386615]; HSPA2 (IntAct) [PMID 23386615]; HSPA5 (IntAct/BioGRID) [PMID 23386615, 35271311]; HSPA6 (IntAct) [PMID 23386615].
STK4 interacts with HSPA7 (IntAct) [PMID 23386615]; HSPA8 (IntAct/BioGRID) [PMID 23386615, 26657153]; HSPA9 (IntAct) [PMID 23386615]; HSPB1 (IntAct) [PMID 23386615]; HUWE1 (IntAct) [PMID 23386615]; IGHA1 (IntAct) [PMID 23386615]; IGHM (BioGRID) [PMID 33961781]; IGLC1 (IntAct) [PMID 23386615]; IL2RG (IntAct/BioGRID) [PMID 21988832]; ILK (IntAct) [PMID 23386615]; IPO4 (IntAct) [PMID 23386615]; IPO5 (IntAct) [PMID 23386615]; IPO7 (IntAct) [PMID 23386615]; IQCN (BioGRID) [PMID 33961781]; IQGAP1 (IntAct) [PMID 23386615]; IQGAP2 (IntAct) [PMID 23386615]; ITPRIP (BioGRID) [PMID 35271311]; ITPRIPL1 (BioGRID) [PMID 35271311]; JCHAIN (IntAct) [PMID 23386615]; KDM4A (IntAct/BioGRID) [PMID 24981860]; KEAP1 (BioGRID) [PMID 30765703]; KIF14 (BioGRID) [PMID 31586073]; KIF2A (IntAct/BioGRID) [PMID 24255178]; KIF2B (IntAct/BioGRID) [PMID 28514442, 33961781]; KIF2C (IntAct/BioGRID) [PMID 24255178].
STK4 interacts with KIF3B (IntAct/BioGRID) [PMID 27173435]; KIF3C (IntAct/BioGRID) [PMID 27173435]; KPNB1 (IntAct) [PMID 23386615]; LAMTOR5 (BioGRID) [PMID 26657153]; LATS1 (BIND/IntAct/BioGRID/HPRD) [PMID 15688006, 24012335, 33945069, 35027733]; LATS2 (BioGRID) [PMID 24255178, 26578655, 26898830, 30266805, 30865227]; LCN1 (IntAct) [PMID 23386615]; LTF (IntAct) [PMID 23386615]; MAP1B (IntAct/BioGRID) [PMID 20562859, 23455922, 24366813, 35271311, 36736316]; MAP1LC3A (IntAct/BioGRID) [PMID 20562859]; MAP1LC3B (IntAct/BioGRID) [PMID 20562859, 31857374, 35271311]; MAP1LC3C (IntAct) [PMID 20562859]; MAP1S (IntAct/BioGRID) [PMID 23455922, 24255178, 24366813, 35271311]; MAP2K4 (IntAct) [PMID 23386615]; MARK2 (BioGRID) [PMID 31080060]; MBP (HPRD) [PMID 7665586]; MCCC1 (IntAct) [PMID 23386615]; MCCC2 (IntAct) [PMID 23386615]; MCM3 (IntAct) [PMID 23386615]; MCM4 (IntAct) [PMID 23386615]; MCM7 (IntAct) [PMID 23386615]; MOB1A (IntAct/BioGRID) [PMID 21516123, 23386615, 24255178, 31941533, 35027733, 37536630]; MOB1B (IntAct/BioGRID) [PMID 22863277, 24255178, 37536630]; MOB4 (IntAct/BioGRID) [PMID 24255178]; MSH2 (IntAct) [PMID 23386615].
STK4 interacts with MSH6 (IntAct) [PMID 23386615]; MTHFD1 (IntAct) [PMID 23386615]; MYC (BioGRID) [PMID 29467282]; MYH1 (BioGRID) [PMID 36736316]; MYH13 (BioGRID) [PMID 36736316]; MYH15 (BioGRID) [PMID 36736316]; MYH2 (BioGRID) [PMID 36736316]; MYH3 (BioGRID) [PMID 36736316]; MYH6 (BioGRID) [PMID 36736316]; MYH7 (BioGRID) [PMID 36736316]; MYH8 (BioGRID) [PMID 36736316]; NAA40 (BioGRID) [PMID 33916271]; NCCRP1 (IntAct) [PMID 23386615]; NCL (IntAct) [PMID 23386615]; NDUFV2 (BioGRID) [PMID 33961781]; NEDD4 (BioGRID) [PMID 19953087]; NEURL4 (IntAct) [PMID 29426014]; NR4A1 (BioGRID) [PMID 33087562]; OGT (BioGRID) [PMID 32994395]; PABPC1 (IntAct) [PMID 23386615]; PAEP (BioGRID) [PMID 33961781]; PAK3 (IntAct) [PMID 23386615]; PARP1 (IntAct) [PMID 23386615]; PARVB (IntAct) [PMID 23386615]; PHGDH (IntAct) [PMID 23386615].
STK4 interacts with PHKA2 (BioGRID) [PMID 36736316]; PHKB (BioGRID) [PMID 36736316]; PICK1 (IntAct/BioGRID) [PMID 32296183]; PIGR (IntAct) [PMID 23386615]; PIH1D1 (IntAct) [PMID 23386615]; PKM (IntAct) [PMID 23386615, 24606918]; PLEKHA4 (BioGRID) [PMID 31091453]; PPP2R5B (BioGRID) [PMID 33961781]; PRDX1 (IntAct) [PMID 23386615]; PRDX2 (IntAct) [PMID 23386615]; PRKN (BioGRID) [PMID 35256949, 35509820]; PSMD12 (BioGRID) [PMID 35831314]; PSMD14 (BioGRID) [PMID 35831314]; PTBP1 (IntAct) [PMID 23386615]; RAB8A (IntAct/BioGRID) [PMID 24255178]; RANBP2 (IntAct) [PMID 23386615]; RANGAP1 (IntAct) [PMID 23386615]; RASSF1 (IntAct/BioGRID/HPRD) [PMID 14729613, 15109305, 17598981, 20562859, 20920251, 23386615 and 11 more]; RASSF2 (IntAct/BioGRID) [PMID 20562859, 20920251, 23386615, 23455922, 24255178, 24366813 and 6 more]; RASSF3 (IntAct/BioGRID) [PMID 20920251, 23455922, 24255178, 24366813, 35271311, 36736316]; RASSF4 (IntAct/BioGRID) [PMID 20562859, 20920251, 23455922, 24366813, 35271311]; RASSF5 (IntAct/DIP/BioGRID/HPRD) [PMID 11864565, 15109305, 16892067, 17517604, 20562859, 20920251 and 6 more]; RASSF6 (IntAct/BioGRID) [PMID 20920251, 24366813, 26186194, 28514442, 33961781, 35271311 and 1 more]; RIN2 (BioGRID) [PMID 36736316]; RNF31 (BioGRID) [PMID 30901564].
STK4 interacts with RNF6 (BioGRID) [PMID 34970341]; RPL4 (IntAct) [PMID 23386615]; RPS18 (IntAct) [PMID 23386615]; RPS3 (IntAct) [PMID 23386615]; RPS4X (IntAct) [PMID 23386615]; S100A13 (BioGRID) [PMID 22939629]; S100A7 (BioGRID) [PMID 35271311]; SAV1 (IntAct/DIP/BioGRID/HPRD) [PMID 16930133, 17517604, 20562859, 20920251, 23386615, 23455922 and 10 more]; SGMS1 (BioGRID) [PMID 22863277]; SH3GLB2 (IntAct/BioGRID) [PMID 24255178]; SIRT1 (BioGRID) [PMID 21212262]; SLITRK6 (BioGRID) [PMID 33961781]; SLMAP (IntAct/BioGRID) [PMID 23386615, 24255178, 24366813, 35271311]; SLX4IP (IntAct/BioGRID) [PMID 19596235]; SMR3B (IntAct) [PMID 23386615]; SNRNP200 (IntAct) [PMID 23386615]; SNX5 (IntAct/BioGRID) [PMID 24255178]; SOD2 (IntAct) [PMID 23386615]; SPCS2 (BioGRID) [PMID 35271311]; SPCS3 (BioGRID) [PMID 35271311]; SPTAN1 (IntAct) [PMID 23386615]; SQSTM1 (IntAct) [PMID 20562859]; SRP54 (IntAct) [PMID 23386615]; STAT1 (IntAct) [PMID 23386615]; STAT3 (IntAct) [PMID 23386615].
STK4 interacts with STK3 (IntAct/BioGRID) [PMID 20562859, 20920251, 23386615, 23455922, 24255178, 24366813 and 5 more]; STOML2 (IntAct/BioGRID) [PMID 24981860]; STRIP1 (IntAct/BioGRID) [PMID 24255178]; STRN (IntAct/BioGRID) [PMID 24255178, 24366813, 35271311]; STRN3 (IntAct/BioGRID) [PMID 24255178, 35271311]; STRN4 (IntAct/BioGRID) [PMID 24255178]; SULT1A1 (IntAct) [PMID 23386615]; TAB1 (BioGRID) [PMID 36736316]; TAOK1 (IntAct/BioGRID) [PMID 20562859]; TCP1 (IntAct) [PMID 23386615]; TDRD3 (IntAct/BioGRID) [PMID 24981860]; TGM3 (IntAct) [PMID 23386615]; THAP12 (IntAct/BioGRID/HPRD) [PMID 12384512, 24255178]; TIPARP (BioGRID) [PMID 35439318]; TP53 (IntAct/BioGRID/HPRD) [PMID 12384512, 25241761]; TRAF6 (BioGRID) [PMID 30673917]; TRIM67 (BioGRID) [PMID 36215168]; TUBA1C (IntAct) [PMID 23386615]; TUBA3C (IntAct) [PMID 23386615]; TUBA3D (IntAct) [PMID 23386615]; TUBA4A (IntAct) [PMID 23386615]; TUBB1 (IntAct) [PMID 23386615]; TUBB4B (IntAct) [PMID 23386615]; TUBB6 (IntAct) [PMID 23386615]; UBB (IntAct) [PMID 23386615].
STK4 interacts with USP46 (BioGRID) [PMID 34029571]; VAPA (IntAct/BioGRID) [PMID 24366813, 28514442, 33961781, 35271311]; VAPB (IntAct/BioGRID) [PMID 26186194, 28514442, 33961781, 35271311]; VPS18 (BioGRID) [PMID 35831314]; XPO1 (IntAct/BioGRID) [PMID 23386615, 26673895]; XPO6 (IntAct/BioGRID) [PMID 24366813]; XRCC5 (IntAct) [PMID 23386615]; XRCC6 (IntAct) [PMID 23386615]; YWHAB (BioGRID) [PMID 36736316]; YWHAE (BioGRID) [PMID 36736316]; YWHAG (IntAct/BioGRID) [PMID 17353931, 36931259]; YWHAH (IntAct/BioGRID) [PMID 36736316, 36931259]; YWHAQ (BioGRID) [PMID 36736316]; ZNF133 (IntAct/BioGRID) [PMID 28514442, 33961781]; ZNF189 (BioGRID) [PMID 36736316]; ZNF554 (BioGRID) [PMID 33961781]; ZNF695 (IntAct/BioGRID) [PMID 28514442, 33961781]; ZRSR2 (IntAct) [PMID 23386615].
STK4 is in a complex with DLG5 (CORUM) [PMID 28087714]; SAV1 (CORUM) [PMID 16930133]; STK3 (CORUM) [PMID 28087714].